# progressive pseudorheumatoid arthropathy of childhood

Organism: Rattus norvegicus
Source: Rat Genome Database disease ontology annotations
Evidence codes: ISO sequence orthology; ISS sequence or structural similarity

A osteochondrodysplasia characterized by autosomal recessive inheritance with typical onset around 3 years of age, progressive severe degenerative joint disease, platyspondyly, epiphyseal enlargement but absence of inflammatory joint disease that has material basis in homozygous or compound heterozygous mutation in the CHST3 gene on chromosome 10q22.

Genes annotated directly (1):
- Ccn6 (cellular communication network factor 6): ISO from CTD; ISO from OMIM; ISO from ClinVar PMID:10471507; 1 more

Identifier: DOID:0090004
Synonyms: CCN6-RELATED CONDITION; PPAC; PPD; progressive pseudorheumatoid dysplasia; SEDT-PA; spondyloepiphyseal dysplasia tarda-progressive arthropathy syndrome
Parent terms: is a autosomal recessive disease; is a osteochondrodysplasia; is a arthropathy
